# PMC7843016-pone.0246106.s007.docx-0-TSA Up Met Down

Organism: Homo sapiens
Source: Enrichr library Rummagene signatures
Set type: gene sets mined from supplementary tables of open-access papers
Resource: https://rummagene.com/

Labelled up (25):
- CCR7 (C-C motif chemokine receptor 7)
- H2AJ (H2A.J histone)
- APLP1 (amyloid beta precursor like protein 1)
- SYK (spleen associated tyrosine kinase)
- SLC9D1 (solute carrier family 9 member D1)
- PDLIM3 (PDZ and LIM domain 3)
- GRIA3 (glutamate ionotropic receptor AMPA type subunit 3)
- VPS39 (VPS39 subunit of HOPS complex)
- MMP20 (matrix metallopeptidase 20)
- POF1B (POF1B actin binding protein)
- KCTD2 (potassium channel tetramerization domain containing 2)
- OCEL1 (occludin/ELL domain containing 1)
- TMEM260 (transmembrane protein 260)
- KDM7A (lysine demethylase 7A)
- TTLL5 (tubulin tyrosine ligase like 5)
- SGK2 (serum/glucocorticoid regulated kinase 2)
- NEDD9 (neural precursor cell expressed, developmentally down-regulated 9)
- PI4K2A (phosphatidylinositol 4-kinase type 2 alpha)
- SLC25A23 (solute carrier family 25 member 23)
- VIPR2 (vasoactive intestinal peptide receptor 2)
- GLCE (glucuronic acid epimerase)
- CCDC6 (coiled-coil domain containing 6)
- GAN (gigaxonin)
- SIPA1L3 (signal induced proliferation associated 1 like 3)
- MYLIP (myosin regulatory light chain interacting protein)

Study: PMC7843016
